Set: B cell:Lymph Node
Species: Homo sapiens
Database: Enrichr library CellMarker Augmented 2021
Set type: marker genes of a cell type
Resource: http://biocc.hrbmu.edu.cn/CellMarker/

Genes (13):
- CD40LG (CD40 ligand)
- CD27 (CD27 molecule)
- MS4A1 (membrane spanning 4-domains A1)
- CD19 (CD19 molecule)
- FCGR2C (Fc gamma receptor IIc (gene/pseudogene))
- FCER2 (Fc epsilon receptor II)
- POU2F2 (POU class 2 homeobox 2)
- CR2 (complement C3d receptor 2)
- FCGR2B (Fc gamma receptor IIb)
- POU2AF1 (POU class 2 homeobox associating factor 1)
- FCGR2A (Fc gamma receptor IIa)
- PAX5 (paired box 5)
- CD80 (CD80 molecule)
